# ST18 (ST18 C2H2C-type zinc finger transcription factor)

Organism: Homo sapiens
Source: ChEA3, ARCHS4 co-expression library
Content: the 300 genes whose expression follows the factor's most closely across public RNA-seq samples

Co-expressed genes (300):
SCG5 SCG3 TAGLN3 PCSK2 GCG NEUROD1 TTR CHGB ELAVL4 NOL4 CPE EBF2 SLC30A8 BEX1 CNTN2 ELAPOR1 DCC PTPRN2 SCGN ARFGEF3 PTPRN NFASC RPL5P28 SCG2 P2RX3
PAK3 RUFY3 ABCC8 ENPP2 TUBA1A TUBB3 TM4SF4 RPL5P32 MAP2 PCSK1N QPCT SSTR2 PAX6 SLC7A14 TUSC3 GAD2 DNAJC12 HEPACAM2 ERO1B SCHIP1 GC SOX11 RAB3B TRIM2 MTMR7
MLLT11 RIMS2 ISL1 CADPS UNC80 ST8SIA3 APLP1 KLHL35 BEX2 INSM1 RGMB ACBD3 MAGI2 NCAM1 PLCXD3 ZNF483 SSR4 TULP4 NPFFR1 GSTA4 RFX6 KCNK16 CNTN4 MOBP CYSTM1
TTLL7 MAPK10 NFIA WDR1 MAP1B CFC1 GRIA3 HMGCLL1 CLASP2 PLP1 MYT1L UNC79 SVOP TTC3 ERMN SH3GL2 TRMT9B PAM RPL29 NKX2-2 BAZ2B DAPK2 CELF3 CRYBA2 PCBP4
TMEM236 STXBP1 RPL12 FAXC CSRNP3 SLC7A8 CEP126 CBFA2T2 MAP6 PARM1 MRLN KCNJ6 CD99 BEX4 SYT11 RGPD5 TPD52 INA FMN2 RIMBP2 FAM135B KCNMB2 DPYSL2 ZKSCAN1 CADM1
TMEM59 SGSM1 SLCO1A2 MYEF2 SHTN1 MAP3K13 CACNA1A CNTN1 SLC4A8 RAB3C MYT1 U2AF2 NALCN TMEM169 RBP1 NBEA TMOD1 CACNA1D LRRC59 STMN1 ASXL3 NHLH1 NFIB SERTAD4BP MCF2L2
SEC11C DACH1 NRCAM ISY1-RAB43 CNDP1 UCN3 SYT7 PCLO FAM167A MOGS NHLH2 GNAO1 ZNF382 TRIM36 HNRNPL EIF4G1 NOVA1 SEPTIN4 FLII RCAN2 CRMP1 KIF5C CXXC4 CHRNB4 HDGF
KSR2 SOX4 UNC13A STX1A GCK QDPR NREP NMNAT2 MYO3A SPATA6L SZRD1 CHD7 ASPA GNG4 PEMT MYH9 GDAP1 VWA5B2 BCL11A EIF3B MOG APH1A PEX5L ANKS1B ZNF793
GPR137C PPM1L TLN1 PCDHA4 XKR4 FSTL5 CD200 NAA20 ATP6V1G1 RGS17 AHCY JAKMIP2 FRRS1L PNMA2 WNT4 AKT3 MARCHF6 RPAIN CACNB2 GANAB KCNK3 SLC24A2 RNFT2 RND3 STMN2
STXBP5L SEZ6L ARX MSN PPP1R9A PRDX6 PFN2 SYNGR4 ARHGEF9 TMEM176B RUFY2 GABRB3 LRRC49 ZDHHC5 AKAP6 INS CHRNB2 ZNF737 GSTO2 KIF5A KIAA0408 SYT14 EGFEM1P SERINC1 DNAJC6
ZNF292 HNRNPAB WDR13 SAR1B RIIAD1 AP3B2 CRABP1 YBX1 CTNNA2 FFAR1 NUDT3 PTPRD MLEC PTP4A1P7 RHOC RPL5P11 PLEKHH1 RIN2 NKX6-1 TKT ICA1L TBC1D24 SRCIN1 RUNX1T1 DRAXIN
ROBO2 FSD1L DYNC1I1 ZNF536 FAM221A EEF1D PES1 ZNF334 GCN1 ANK2 UPF1 PCSK1 EIF5A NOP9 ATCAY RER1 ZC2HC1A PCDH17 NELFB DPP6 BACE1 TRIM28 PHB2 ELL2 IDS
